Compound: MOCETINOSTAT
Species: Homo sapiens
Database: DGIdb

Targets (13):
- BRAF (B-Raf proto-oncogene, serine/threonine kinase): JAX-CKB
- HDAC1 (histone deacetylase 1): inhibitor; ChEMBL, DTC, GuideToPharmacology, TTD, TdgClinicalTrial
- HDAC10 (histone deacetylase 10): DTC, TdgClinicalTrial
- HDAC11 (histone deacetylase 11): inhibitor; ChEMBL, DTC, TdgClinicalTrial
- HDAC2 (histone deacetylase 2): inhibitor; CIViC, ChEMBL, DTC, GuideToPharmacology, TdgClinicalTrial
- HDAC3 (histone deacetylase 3): inhibitor; ChEMBL, DTC, GuideToPharmacology, TdgClinicalTrial
- HDAC4 (histone deacetylase 4): DTC, TdgClinicalTrial
- HDAC5 (histone deacetylase 5): DTC, TdgClinicalTrial
- HDAC6 (histone deacetylase 6): DTC, TdgClinicalTrial
- HDAC7 (histone deacetylase 7): DTC, TdgClinicalTrial
- HDAC8 (histone deacetylase 8): inhibitor; ChEMBL, DTC, TdgClinicalTrial
- HDAC9 (histone deacetylase 9): DTC, TTD, TdgClinicalTrial
- KMT2A (lysine methyltransferase 2A): JAX-CKB
